mitochondrial matrix (GO:0005759)
Mus musculus, miEAA, GO Annotations indirect mature

microRNAs (194):
mmu-miR-101a-3p, mmu-miR-101b-3p, mmu-miR-105, mmu-miR-10a-3p, mmu-miR-10a-5p, mmu-miR-10b-5p, mmu-miR-1187, mmu-miR-1188-5p, mmu-miR-1192, mmu-miR-1195, mmu-miR-1199-5p, mmu-miR-122-5p, mmu-miR-124-3p, mmu-miR-126a-5p, mmu-miR-127-3p, mmu-miR-128-3p, mmu-miR-129-1-3p, mmu-miR-129-2-3p, mmu-miR-129-5p, mmu-miR-132-3p, mmu-miR-134-5p, mmu-miR-136-5p, mmu-miR-138-5p, mmu-miR-139-5p, mmu-miR-149-5p,
mmu-miR-150-5p, mmu-miR-15a-5p, mmu-miR-17-5p, mmu-miR-181a-5p, mmu-miR-181b-5p, mmu-miR-182-5p, mmu-miR-1843a-3p, mmu-miR-1843a-5p, mmu-miR-185-5p, mmu-miR-1896, mmu-miR-190a-5p, mmu-miR-1912-3p, mmu-miR-1938, mmu-miR-1955-3p, mmu-miR-1955-5p, mmu-miR-1964-5p, mmu-miR-1971, mmu-miR-1981-5p, mmu-miR-199a-3p, mmu-miR-199a-5p, mmu-miR-199b-3p, mmu-miR-19a-3p, mmu-miR-19b-3p, mmu-miR-1a-3p, mmu-miR-1b-5p,
mmu-miR-204-5p, mmu-miR-205-5p, mmu-miR-211-5p, mmu-miR-212-3p, mmu-miR-218-5p, mmu-miR-21a-3p, mmu-miR-21a-5p, mmu-miR-223-3p, mmu-miR-224-5p, mmu-miR-24-3p, mmu-miR-26a-5p, mmu-miR-27a-3p, mmu-miR-27a-5p, mmu-miR-27b-3p, mmu-miR-290a-5p, mmu-miR-291a-3p, mmu-miR-292a-5p, mmu-miR-294-3p, mmu-miR-295-3p, mmu-miR-296-3p, mmu-miR-297a-5p, mmu-miR-297b-3p, mmu-miR-298-5p, mmu-miR-29a-3p, mmu-miR-29b-3p,
mmu-miR-29c-3p, mmu-miR-301b-3p, mmu-miR-302a-3p, mmu-miR-302b-3p, mmu-miR-302d-3p, mmu-miR-3060-3p, mmu-miR-3064-5p, mmu-miR-3065-5p, mmu-miR-3069-3p, mmu-miR-3082-5p, mmu-miR-3085-3p, mmu-miR-3086-3p, mmu-miR-3087-3p, mmu-miR-3089-5p, mmu-miR-3090-3p, mmu-miR-3097-3p, mmu-miR-30b-3p, mmu-miR-30e-5p, mmu-miR-3100-3p, mmu-miR-3102-3p, mmu-miR-3102-5p, mmu-miR-3103-3p, mmu-miR-3110-5p, mmu-miR-324-3p, mmu-miR-329-3p,
mmu-miR-335-3p, mmu-miR-337-3p, mmu-miR-338-3p, mmu-miR-339-5p, mmu-miR-340-5p, mmu-miR-342-3p, mmu-miR-344d-3p, mmu-miR-344e-3p, mmu-miR-3470b, mmu-miR-3471, mmu-miR-3473a, mmu-miR-34a-3p, mmu-miR-34a-5p, mmu-miR-34b-5p, mmu-miR-361-5p, mmu-miR-362-3p, mmu-miR-375-3p, mmu-miR-377-3p, mmu-miR-380-3p, mmu-miR-410-3p, mmu-miR-425-5p, mmu-miR-450b-5p, mmu-miR-466a-3p, mmu-miR-466a-5p, mmu-miR-466b-3p,
mmu-miR-466b-5p, mmu-miR-466c-3p, mmu-miR-466c-5p, mmu-miR-466d-3p, mmu-miR-466d-5p, mmu-miR-466e-3p, mmu-miR-466e-5p, mmu-miR-466f, mmu-miR-466f-3p, mmu-miR-466g, mmu-miR-466h-5p, mmu-miR-466i-3p, mmu-miR-466i-5p, mmu-miR-466j, mmu-miR-466k, mmu-miR-466l-3p, mmu-miR-466l-5p, mmu-miR-466m-3p, mmu-miR-466m-5p, mmu-miR-466n-5p, mmu-miR-466o-3p, mmu-miR-466o-5p, mmu-miR-466p-3p, mmu-miR-466p-5p, mmu-miR-467g,
mmu-miR-494-3p, mmu-miR-495-3p, mmu-miR-5098, mmu-miR-5104, mmu-miR-511-3p, mmu-miR-5113, mmu-miR-5114, mmu-miR-5123, mmu-miR-5125, mmu-miR-5127, mmu-miR-5135, mmu-miR-541-5p, mmu-miR-542-3p, mmu-miR-590-3p, mmu-miR-654-3p, mmu-miR-665-3p, mmu-miR-668-3p, mmu-miR-669h-3p, mmu-miR-669k-3p, mmu-miR-669m-5p, mmu-miR-669n, mmu-miR-695, mmu-miR-697, mmu-miR-703, mmu-miR-706,
mmu-miR-710, mmu-miR-713, mmu-miR-717, mmu-miR-741-3p, mmu-miR-743a-3p, mmu-miR-743b-3p, mmu-miR-758-3p, mmu-miR-759, mmu-miR-767, mmu-miR-7a-1-3p, mmu-miR-7a-2-3p, mmu-miR-7a-5p, mmu-miR-7b-5p, mmu-miR-804, mmu-miR-875-3p, mmu-miR-875-5p, mmu-miR-876-5p, mmu-miR-882, mmu-miR-9-5p
